# chloroxine

Organism: Homo sapiens
Source: DSigDB
Evidence: approved drug, ChEMBL activity

Targets (9):
- TP53 (tumor protein p53): Potency 3162.3 nM
- KDM4A (lysine demethylase 4A): Potency 28183.8 nM
- ATAD5 (ATPase family AAA domain containing 5): Potency 2310.0 nM
- OPRK1 (opioid receptor kappa 1): IC50 4560.0 nM
- HTT (huntingtin): Potency 8912.5 nM
- KDM4E (lysine demethylase 4E): Potency 14125.4 nM
- EHMT2 (euchromatic histone lysine methyltransferase 2): Potency 39810.7 nM
- GMNN (geminin DNA replication inhibitor): Potency 6683.8 nM; Potency 3758.6 nM
- HSP90AA1 (heat shock protein 90 alpha family class A member 1): AC50 1045.0 nM
